Ethyl 8-chloro-5,6-dihydro-5-methyl-6-oxo-4H-imidazo(1,5-a)(1,4)benzodiazepine-3-carboxylate
Homo sapiens, DSigDB

Evidence: Therapeutic Target Database

Inhibitor (6):
- GABRA1 (gamma-aminobutyric acid type A receptor subunit alpha1)
- GABRA3 (gamma-aminobutyric acid type A receptor subunit alpha3)
- GABRA5 (gamma-aminobutyric acid type A receptor subunit alpha5)
- GABRB2 (gamma-aminobutyric acid type A receptor subunit beta2)
- GABRA2 (gamma-aminobutyric acid type A receptor subunit alpha2)
- GABRG2 (gamma-aminobutyric acid type A receptor subunit gamma2)
